Organism: Homo sapiens
Source: Harmonizome dataset TISSUES Text-mining Tissue Protein Expression Evidence Scores
Set type: tissue
Association: protein-tissue associations from automated text-mining of biomedical literature
Measurement: association by text-mining

Genes (379):
CRYAA, CRYGS, CRYAB, MIP, PSIP1, CRYBB1, AKR1B1, ELANE, FOXE3, GJA8, FGF1, GJA1, TGFB1, GJA3, TGFB2, BFSP2, FYCO1, CRYBB2, FN1, FGF2, MSRB1, CDKN1C, PAX6, CASP3, DNAH8,
PRDX6, GLRX2, PCNA, CRYBA2, ATP2B1, CDC34, CDH1, LENEP, BAX, CDH2, SMAD2, PROX1, TMEM114, DNTT, ABL2, GSR, CRYGD, IGF1, LAMA3, USP35, CAT, ATP2B2, HSF4, FGFR1, AKT1,
UBE2A, ANXA5, LTBP1, SMAD4, MAF, SOX1, GAPDH, JUN, SRP68, ATP2B3, GPX1, DNASE2B, MLEC, SLC16A12, ADAM9, FBN1, INS, CRYBB3, TJP1, SMAD3, SOD2, MMP2, BFSP1, ANO8, PSMD6,
UBE2G2, NHS, UBE2B, MSRA, GPX5, TXN, GPX4, NXNL1, FTL, GPR137B, PEX7, FTH1, HSF2, FOS, CAV1, KEAP1, ILK, GJC1, SPRY1, PALM2AKAP2, PHRF1, BCL2, CARD17P, ASH1L, PRDX3,
TERT, TBK1, METTL3, DMPK, CRYBA4, DECR1, TENT5D, SPARC, AQP5, LOXL1, TBATA, GLRX, CIB2, TGFB3, TGFBR2, ATP2A3, MAFB, NID1, MKLN1, NR3C1, BNIP3L, SLC12A7, ATF4, CETN3, CPSF6,
EPHA2, UBE2H, TP53, ATP11A, WNT8B, CDK5, TF, XRCC1, MSRB3, DNAJB1, PITX3, CAPN10, RPL21, SPRY2, TET1, CRYBA1, CCDC80, FGFR2, LUM, SLC23A1, ANO3, CTRL, SRP72, HSPA4, SLC12A6,
NPRL3, EAF2, MRPL13, DDX39A, LGSN, TGM2, TXNRD1, VCL, SIX3, UBE2D2, ALDH1A1, ENO1, UBE2D4, SHROOM3, CCN2, SNPH, CHKB, UBA52, WIPI1, MAF1, RAC3, RAC1, UBE2E1, UBE2T, MSRB2,
MGST1, AQP3, MMP9, CRYGC, PPP2R1B, PROS1, SEBOX, UBE2G1, GLB1, TGFBR1, UBE2E3, CASP9, EIF2AK3, PARP1, LIM2, AQP12A, NECTIN1, PPP2R2B, GSTA4, ERCC2, ARHGEF25, FGF4, CAPN2, ATG4B, ATF6,
MRTFB, NCK2, SRC, PASK, ITGB4, BCAR1, FOXP2, HK1, AXL, MIOX, CCNDBP1, MGST2, PPP2R1A, KDM5B, TNC, FGFR3, AQP1, SDC2, NQO1, SLC6A6, CRIM1, CCND1, PSMB5, GSTA2, GSTA1,
CD44, ANO6, CDKN1B, ADGRL3, TGM1, NKD1, KLF6, HSPB1, SLC2A14, ASPH, ETNK1, NRL, STAT1, CELF2, MMUT, NUMA1, PIKFYVE, UBE2L3, ATG3, TEN1, PPP2CB, CALM3, CALM2, CUL1, H2AC14,
H2AC7, CALM1, H2AC12, H2AJ, SOX3, ACP3, MACROH2A2, H2AC17, H2AB2, DNMT1, H2AB1, H2AZ2, IL1A, H2AC11, CRYZ, MIR26B, GADD45A, BCAR3, PYCR1, AQP10, PPP1CB, FOXO4, H2AC4, H2AC8, NOG,
BNC1, ITGA3, GSTA3, STK39, FLVCR2, TGS1, SFRP2, KRT3, ITGB8, PLA2G4A, POMP, WNT8A, AQP11, ITGB6, KLK15, BCL2L1, CDC42, AGPS, TXNIP, MACROH2A1, FBN2, SCRIB, NBN, THBS1, SMARCA5,
DNM2, IDO1, KRT8, UBE2I, HMOX1, ADAM23, ITGB1, MLXIPL, ITGB7, ARHGDIA, H2AX, DFFA, PANX1, HIPK2, MBTPS2, PPP1CA, CA2, MEIS2, PXDN, CDK8, SMAD7, SLC1A7, SPAG7, KCNN4, ZEB2,
HMGA1, GLO1, AQP4, PTTG1, PLEC, VIM, MIRLET7C, MIR184, BIN3, ANKRD1, PCYT1A, GDF15, GRAP2, MIR31, ACOT7, MIR222, SPPL3, CHKA, RYR1, HPGDS, NPTXR, NPR3, TPT1, UBB, HIVEP1,
MYC, AREG, TPI1, GSS, YY1, MBNL1, SIX5, HEPH, WNT3A, DAXX, SLC7A11, KCNN3, CD74, EGFR, FPR1, CD6, SERPINH1, NLE1, ITGA5, NPPC, PDGFRB, ANXA2, LMNA, PTGER4, CDK2,
ITGA6, CAST, CALD1, PDGFRA

Gene set: lens epithelium
Cuboidal epithelium covering the lens. (BRENDA Tissue and Enzyme Source Ontology, BTO_0001873)
